Supratentorial primitive neuroectodermal tumor
Homo sapiens, Enrichr library Rare Diseases GeneRIF Gene Lists

Set type: genes associated with a disease
Resource: https://www.ncbi.nlm.nih.gov/gene/about-generif

Genes (29):
AQP1, AQP4, ASCL1, CA12, CA2, CA9, CCND1, CDKN2A, COL1A2, CRX, DNAJC15, EGFR, ERBB2, H3-4, ID1, IDH1, MET, MSH2, MYC, MYCN, NOTCH1, PDGFRA, PMS2, RASSF1, SMARCB1,
SOX1, SOX2, STAT3, TP53
